microRNA set: regulation of microglial cell activation (GO:1903978)
Species: Homo sapiens
Database: miEAA, GO Annotations indirect mature

microRNAs (28):
- hsa-let-7a-5p
- hsa-let-7c-5p
- hsa-let-7f-5p
- hsa-miR-1-3p
- hsa-miR-106a-5p
- hsa-miR-107
- hsa-miR-124-3p
- hsa-miR-125a-3p
- hsa-miR-125b-5p
- hsa-miR-136-5p
- hsa-miR-142-3p
- hsa-miR-146a-5p
- hsa-miR-146b-5p
- hsa-miR-149-5p
- hsa-miR-155-5p
- hsa-miR-203a-3p
- hsa-miR-223-3p
- hsa-miR-26a-5p
- hsa-miR-26b-5p
- hsa-miR-335-5p
- hsa-miR-365a-3p
- hsa-miR-451a
- hsa-miR-484
- hsa-miR-506-3p
- hsa-miR-539-5p
- hsa-miR-659-3p
- hsa-miR-9-5p
- hsa-miR-98-5p
